# antithrombin III deficiency

Organism: Homo sapiens
Source: Rat Genome Database disease ontology annotations
Evidence codes: EXP inferred from experiment; IAGP association of genotype and phenotype; ISS sequence or structural similarity

A thrombophilia that is characterized by the tendency to form clots in the veins.

Genes annotated directly (3):
- GGCX (gamma-glutamyl carboxylase): IAGP from ClinVar PMID:25741868
- MAPK10 (mitogen-activated protein kinase 10): IAGP from ClinVar
- SERPINC1 (serpin family C member 1): EXP from CTD PMID:6435583; IAGP from ClinVar; IAGP from OMIM; 41 more | susceptibility, IAGP PMID:3162535

Identifier: DOID:3755
Synonyms: antithrombin 3 deficiencies; Antithrombin 3 Deficiency; ANTITHROMBIN DEFICIENCY; Antithrombin III Deficiencies; AT3D; AT III deficiency
Parent terms: is a autosomal dominant disease; is a autosomal recessive disease; is a thrombophilia; is a blood protein disease; is a Inherited Blood Coagulation Disease
